ZNF599 (zinc finger protein 599)
Homo sapiens, ChEA3 tissue library, muscle

Content: genes co-expressed with the factor in samples of this tissue

Co-expressed genes (300):
MPLKIP, TMEM68, METTL6, CCDC90B, SLC25A53, ZNF665, ZFP82, GOSR1, MACC1, MAP3K13, KHDC1, ALG14, TRAPPC2, MITD1, SLC22A11, LRRD1, ZNF225, ATG10, CTB-134H23.3, POLN, LRTOMT, GLRA3, ZNF766, KRABD5, RP11-566K19.12,
BET1, EFCAB11, CNGB1, ZNF99, ZNF321P, ZNF585A, MRPS17P1, ZNG1A, KIN, NOX5, ZNF583, EIF4E, CTRC, RP11-15G8.1, TRIM73, TYW5, ALG11, GRM7, DFFB, LYRM4, DZANK1, ZNF829, PPP5D1P, ZNF487, CEP89,
FCRL2, ZNF677, ZNF570, CFAP74, GPALPP1, PRR27, RP11-111M22.2, TRNT1, CDC20B, RP11-402K9.1, CFAP221, PAAF1, A1BG, ZNF429, ZNF626, LGSN, ZNG1F, CEP126, SNTN, FBXO27, SLC13A5, GYG2P1, BEND2, MYO3B, CCL28,
TMPRSS12, NME7, SPMIP5, GTF2IP7, TTC16, ASZ1, EPS15P1, POU5F1B, ZNF492, ZNG1C, HRH4, BBIP1, ARIH2OS, ZNF527, CYP2B7P, KIF6, ZBTB8B, HSP90AB7P, MOSPD2, TDRD12, USP8, STRC, ZNF674, ZNF101, LRRC57,
CLNK, TSPAN10, UGT1A1, ZBTB8A, SLC12A1, SIAH3, ZNF483, DOCK8-AS1, ZNF430, CCDC163, SEC14L6, ZNG1E, ZNF230, ZNF347, CYP4F8, CFAP68, ADH4, ZNF506, GLIPR1L2, RPL23AP82, MDH1B, CRYZL1, CCDC171, ZNF620, WHAMMP3,
CIMIP5, ARL11, CACNA1A, FUT9, TPK1, CRYBB2P1, ZNF675, ZKSCAN3, ACTG1P9, RP11-483G21.3, CNOT2, C2orf81, PDCD6IPP2, LINC02898, TRPM3, ELOC, INIP, TSLIG3C, ZNF490, CEP57L1, SPACA9, NEK5, CCDC170, HOATZ, ZNF791,
SLC38A6, IFT22, RNF222, AC083899.1, RIPPLY3, ZNF713, ACBD7, ZFP14, KCNJ15, BCORP1, DNTTIP2, ALPK1, NPFFR1, STK31, FAM221A, DMBT1L1, CCDC30, RP11-290L7.5, SDR42E1, ZNF826P, C9orf85, AC110926.4, GDPGP1, ZNHIT3, HTRA4,
IAPP, FRRS1L, RP5-1000K24.2, SLC36A3, DNAAF1, EFHC1, CYP2B6, ZNF200, TMPRSS11B, THAP6, PLPP2, ZNF286B, ZNF486, WDR87, PARP11, ZNF426, MORN3, DISP2, SLC44A3-AS1, PYHIN1, NANOG, RP11-77H9.1, ZNF396, C12orf60, OR4A14P,
SHC4, NAALADL2, KIR3DX1, MTRFR, BCAS4, ZNF493, SLC27A5, DNAJC22, DNAH7, ZC3H12D, LLPH, ZNF557, PPIP5K2, HINFP, PXYLP1, CLEC2D, EYS, CD28, HARBI1, HTN3, SACK1F, ANKRD62, FAM227A, OR7E94P, CA5A,
ANXA13, MTCO1P25, SPIRE2, ZNF26, ZNF169, HYKK, CHST6, RPGRIP1L, LY9, ZNF284, PMS2CL, IRGM, THUMPD1, CCR4, AP005901.1, EPPIN, ZNF667, TCAF2, AK9, SLC4A8, AQP6, GPR82, ZNF793, FAM151B, RP11-586D19.1,
SCGB3A2, TCTN1, MMS22L, LANCL3, NKAP, PUS7L, LCLAT1, CA5B, KCNV1, LTO1, ZNF681, ODF2L, TBC1D32, NAPG, CRX, STPG1, SFT2D2, TMPRSS15, CCDC122, SLCO1A2, AC019109.1, PDE6A, SPEF2, LRRC37A9P, ZNF382,
C15orf40, SLFN12L, LUZP2, ZNF585B, EXD1, AC016712.1, ZNF891, RNFT2, XKR4, NWD1, RP11-153I24.5, XRCC2, SCLY, ASB3, SPATA6L, C4orf36, AC073065.3, GSG1, SLC35E3, RASEF, CFAP20DC, RP11-153M7.3, TMPRSS11BNL, SLC9A4, SPN
